histone H3S10 kinase activity
Bos taurus, Gene Ontology annotations

Catalysis of the reaction: histone H3-serine (position 10) + ATP = histone H3-phosphoserine (position 10) + ADP. This reaction is the addition of a phosphate group to the serine residue at position 10 of histone H3.

Identifier: GO:0035175
Synonyms: histone kinase activity (H3-S10 specific); histone serine kinase activity (H3-S10 specific); histone-serine kinase activity (H3-S10 specific)
Parent terms: is a protein serine/threonine kinase activity; is a histone H3 kinase activity
Aspect: molecular function
Evidence codes: IEA electronic annotation

Genes annotated directly (1):
- RPS6KA4 (ribosomal protein S6 kinase A4): enables, IEA
